Organism: Arabidopsis thaliana
Source: miEAA, miRBase Seed family mature

microRNAs (1):
ath-miR5638a

microRNA set: UACCAAA
